# regulation of lamellipodium organization

Organism: Macaca mulatta
Source: Gene Ontology annotations
Aspect: biological process
Evidence codes: IEA electronic annotation

Any process that modulates the frequency, rate or extent of lamellipodium organization.

Genes annotated directly (2):
- CERS5 (ceramide synthase 5): involved in, IEA
- RAB40B (RAB40B, member RAS oncogene family): involved in, IEA

Further genes annotated to more specific terms (35):
FSCN1, RREB1, KANK1, WASF2, FER, AKIRIN1, PDPN, CYFIP1, VIL1, PIK3R1, RAC2, HRG, ACTR2, CARMIL2, SLIT2, NCKAP1, SRC, MSTN, CD44, WNT1, CORO1C, PLCE1, TWF1, DMTN, CDC42,
ACTR3, ENPP2, ABI3, AVIL, WAS, CARMIL1, EPHA2, CORO1B, TLR9, BRK1

Identifier: GO:1902743
Parent terms: is a regulation of plasma membrane bounded cell projection organization
Regulates: regulates lamellipodium organization
Child terms with annotated genes: regulation of lamellipodium assembly (25); negative regulation of lamellipodium organization (4); positive regulation of lamellipodium organization (24); regulation of lamellipodium morphogenesis (9)
